# iron ion transport

Organism: Saccharomyces cerevisiae S288C
Source: Gene Ontology annotations
Aspect: biological process
Evidence codes: IBA biological aspect of ancestor; IDA direct assay; IEA electronic annotation; IGI genetic interaction; IMP mutant phenotype

The directed movement of iron (Fe) ions into, out of or within a cell, or between cells, by means of some agent such as a transporter or pore.

Genes annotated directly (11):
- CCC1 (Ccc1p): involved in, IMP PMID:11390404; IBA
- FET5 (ferroxidase FET5): involved in, IMP PMID:9413439
- FRE1 (ferric/cupric-chelate reductase): involved in, IDA PMID:8164662; IBA
- FRE2 (ferric/cupric-chelate reductase): involved in, IDA PMID:8164662; IBA; IEA
- FRE3 (ferric-chelate reductase): involved in, IBA; IEA
- FRE4 (ferric-chelate reductase): involved in, IBA; IEA
- FRE5 (putative ferric-chelate reductase): involved in, IBA; IEA
- FRE6 (putative ferric-chelate reductase): involved in, IBA
- FRE7 (putative ferric-chelate reductase): involved in, IGI with FRE2 PMID:17553781; IGI with FRE1 PMID:17553781; IEA
- SMF1 (divalent metal ion transporter SMF1): involved in, IGI with FET3 PMID:10930410; IGI with FET4 PMID:10930410
- SMF3 (putative divalent metal ion transporter SMF3): involved in, IMP PMID:17681937

Further genes annotated to more specific terms (29):
- FIT3 (Fit3p)
- FRE8 (putative ferric-chelate reductase)
- FET3 (ferroxidase FET3)
- GMC1 (putative oxidoreductase)
- GEM1 (ERMES complex Ca(2+)-binding regulatory GTPase GEM1)
- ATM1 (ATP-binding cassette Fe/S cluster precursor transporter ATM1)
- FIT1 (Fit1p)
- FTH1 (Fth1p)
- ENB1 (Enb1p)
- ARN1 (siderophore transporter)
- MGM1 (dynamin-related GTPase MGM1)
- FTR1 (high-affinity iron permease FTR1)
- FET4 (Fet4p)
- AIM14 (putative metalloreductase)
- GEX1 (glutathione exchanger)
- AAC3 (ADP/ATP carrier protein AAC3)
- TDH3 (glyceraldehyde-3-phosphate dehydrogenase (phosphorylating) TDH3)
- DAP1 (Dap1p)
- MRS4 (Fe(2+) transporter)
- MRS3 (Fe(2+) transporter)
- PUG1 (Pug1p)
- GEX2 (glutathione exchanger)
- AAC1 (ADP/ATP carrier protein AAC1)
- FIT2 (Fit2p)
- DNM1 (dynamin-related GTPase DNM1)
- ARN2 (siderophore transporter)
- SIT1 (siderophore transporter)
- PET9 (ADP/ATP carrier protein PET9)
- SMF2 (divalent metal ion transporter SMF2)

Identifier: GO:0006826
Synonyms: iron transport
Parent terms: is a transition metal ion transport
Child terms with annotated genes: iron import into cell (12); iron ion transmembrane transport (14); iron coordination entity transport (24)
